Pathway: Histamine H1 receptor mediated signaling pathway
Species: Rattus norvegicus
Database: PANTHER Pathway, Enrichment Map gene sets
Identifier: P04385
Note: members projected from human orthologs

Genes (39):
- Itpr3 (inositol 1,4,5-trisphosphate receptor, type 3)
- Prkcg (protein kinase C, gamma)
- Gnb4 (G protein subunit beta 4)
- Plcb1 (phospholipase C beta 1)
- Gng5 (G protein subunit gamma 5)
- Gna11 (G protein subunit alpha 11)
- Gnb5 (G protein subunit beta 5)
- Gng10 (G protein subunit gamma 10)
- Hrh1 (histamine receptor H 1)
- Prkcb (protein kinase C, beta)
- Gnb3 (G protein subunit beta 3)
- Gnb1 (G protein subunit beta 1)
- Plcb3 (phospholipase C beta 3)
- Plcb2 (phospholipase C, beta 2)
- Gnaq (G protein subunit alpha q)
- Prkci (protein kinase C, iota)
- Gna14 (G protein subunit alpha 14)
- Gng3 (G protein subunit gamma 3)
- Prkca (protein kinase C, alpha)
- Plce1 (phospholipase C, epsilon 1)
- Prkcz (protein kinase C, zeta)
- Plcd1 (phospholipase C, delta 1)
- Plcd4 (phospholipase C, delta 4)
- Itpr2 (inositol 1,4,5-trisphosphate receptor, type 2)
- Plcb4 (phospholipase C, beta 4)
- Prkce (protein kinase C, epsilon)
- Prkcd (protein kinase C, delta)
- Plcg1 (phospholipase C, gamma 1)
- Gng7 (G protein subunit gamma 7)
- Gng8 (G protein subunit gamma 8)
- Gng12 (G protein subunit gamma 12)
- Prkch (protein kinase C, eta)
- Itpr1 (inositol 1,4,5-trisphosphate receptor, type 1)
- Gnb2 (G protein subunit beta 2)
- Plcl1 (phospholipase C-like 1)
- Plcg2 (phospholipase C, gamma 2)
- Gngt2 (G protein subunit gamma transducin 2)
- Plcz1 (phospholipase C, zeta 1)
- Prkcq (protein kinase C, theta)
